Organism: Homo sapiens
Source: miEAA, miRTarBase mature

microRNAs (8):
- hsa-miR-129-5p
- hsa-miR-4531
- hsa-miR-4524a-3p
- hsa-miR-1270
- hsa-miR-620
- hsa-miR-7850-5p
- hsa-miR-139-3p
- hsa-miR-4524b-3p

microRNA set: FAM184B
